Organism: Homo sapiens
Source: Harmonizome dataset DGIdb Drug Targets 2026
Set type: drug
Association: protein-drug associations by data aggregation and curation
Measurement: association by data aggregation

Genes (37):
- HEMK2 (HemK methyltransferase 2, ETF1 glutamine and histone H4 lysine)
- B4GALT2 (beta-1,4-galactosyltransferase 2)
- NOC3L (NOC3 like DNA replication regulator)
- THSD7A (thrombospondin type 1 domain containing 7A)
- APBB1IP (amyloid beta precursor protein binding family B member 1 interacting protein)
- KRTAP10-4 (keratin associated protein 10-4)
- WDR24 (WD repeat domain 24)
- EFR3A (EFR3 homolog A)
- ECHS1 (enoyl-CoA hydratase, short chain 1)
- TSPEAR (thrombospondin type laminin G domain and EAR repeats)
- MYOM2 (myomesin 2)
- NECAB1 (N-terminal EF-hand calcium binding protein 1)
- JMJD8 (jumonji domain containing 8)
- SLC14A2 (solute carrier family 14 member 2)
- ATP10A (ATPase phospholipid transporting 10A (putative))
- AGAP3 (ArfGAP with GTPase domain, ankyrin repeat and PH domain 3)
- ZNF335 (zinc finger protein 335)
- CDH15 (cadherin 15)
- ZDHHC3 (zDHHC palmitoyltransferase 3)
- F13A1 (coagulation factor XIII A chain)
- CDH13 (cadherin 13)
- FMO3 (flavin containing dimethylaniline monoxygenase 3)
- ABCA1 (ATP binding cassette subfamily A member 1)
- CYP2C18 (cytochrome P450 family 2 subfamily C member 18)
- POR (cytochrome p450 oxidoreductase)
- CD80 (CD80 molecule)
- F2R (coagulation factor II thrombin receptor)
- UGT2B7 (UDP glucuronosyltransferase family 2 member B7)
- P2RY12 (purinergic receptor P2Y12)
- PTGS1 (prostaglandin-endoperoxide synthase 1)
- CYP2B6 (cytochrome P450 family 2 subfamily B member 6)
- CYP3A5 (cytochrome P450 family 3 subfamily A member 5)
- CYP2C19 (cytochrome P450 family 2 subfamily C member 19)
- CYP2C9 (cytochrome P450 family 2 subfamily C member 9)
- CYP1A2 (cytochrome P450 family 1 subfamily A member 2)
- CYP2D6 (cytochrome P450 family 2 subfamily D member 6 (gene/pseudogene))
- CYP3A4 (cytochrome P450 family 3 subfamily A member 4)

Gene list: CLOPIDOGREL
A thienopyridine that has formula C16H16ClNO2S. (Chemical Entities of Biological Interest Ontology, CHEBI_37941)
Link: https://dgidb.org/results?searchType=drug&searchTerms=CLOPIDOGREL
